Organism: Dictyostelium discoideum
Source: Gene Ontology annotations
Aspect: biological process
Evidence codes: IBA biological aspect of ancestor; IEA electronic annotation

Genes annotated directly (2):
- DDB_G0270054 (ssDNA-binding transcriptional regulator): involved in, IEA
- DDB_G0275335 (ssDNA-binding transcriptional regulator): involved in, IEA

Genes annotated directly: involved in, IBA (4):
med16 med18 med24 med7

Further genes annotated to more specific terms (1):
psmC6

GO term: positive regulation of transcription initiation by RNA polymerase II
Any process that increases the rate, frequency or extent of a process involved in starting transcription from an RNA polymerase II promoter.
Identifier: GO:0060261
Synonyms: positive regulation of transcription initiation from RNA polymerase II promoter
Parent terms: is a positive regulation of transcription by RNA polymerase II; is a regulation of transcription initiation by RNA polymerase II; is a positive regulation of DNA-templated transcription initiation
Regulates: positively regulates transcription initiation at RNA polymerase II promoter
Child terms with annotated genes: positive regulation of RNA polymerase II transcription preinitiation complex assembly (3)
